YAPC
Homo sapiens, Harmonizome dataset GDSC Cell Line Gene Expression Profiles

Set type: cell line
Association: gene-cell line associations by differential expression of gene across cell lines
Measurement: gene expression by microarray

High expression (128):
MRPS18A, TJAP1, SRF, POLR1C, PANK4, YIPF3, MAD2L1BP, ABCC10, RER1, PEX10, ARHGEF16, TTC12, PLCH2, GTPBP2, LRP5, CUEDC1, ZC3H12A, TNFRSF14, IRF1, CAPN9, MARK2, TFF2, FOXJ1, NFYC, SMAD6,
FBXW4, TEKT2, MRPS10, BYSL, INPP5A, TRERF1, TUBGCP2, TCF7L2, TSKU, PLAA, PPCDC, LDLR, CAPN1, RPH3AL, IFT74, TRIM8, STS, UBR2, PSMB10, TMEM156, ESRRA, RELA, B3GNT3, CX3CL1, NF1,
NHLRC2, SLC28A2, TMC6, EFHC2, DNAH17, ABCG1, PHLDB1, PLEKHG3, CFP, KLHL3, TMPRSS4, RNASE1, KCNK5, FER1L4, NR2F6, PLXNA1, NT5C2, EHD1, MDFI, MVB12B, SLC29A3, TAF15, RNF31, CLXN, ERAP2,
RIPPLY3, MUC4, MGMT, NADSYN1, PAK4, BPI, MUC5AC, PLLP, DUSP5, SHB, TMPRSS3, SART1, CNPY3, GLO1, SNX9, MICALL2, TFF3, CTNNBIP1, BCL2L14, AP2B1, LY6D, ADAP1, DOCK6, BICRAL, AGPAT2,
EVPL, CTPS1, PML, FIBP, CTBP2, PCDH1, LY6E, HES1, OSBPL3, NFRKB, FRS3, ADAM28, PLEC, ARHGAP32, SMAD3, SLC24A1, DPP3, DLG5, WEE1, TH, GSN, NKIRAS2, PTK6, VPS37A, BAIAP2,
VEGFA, SSH1, IDUA

Low expression (190):
CLP1, NR2E3, KLK2, HBB, PDIA2, ENPP2, IRF7, RFPL1S, LRRC8D, FGL2, JCHAIN, ROBO1, ADAM3A, RFX2, TESPA1, ART3, ATP6V1G2, MGC2889, CA5B, OPRPN, PTPRB, MAGEH1, IL12A, UBE2I, BRF2,
SLC45A2, BRIX1, ALDOB, CER1, ADGRL4, GIMAP4, APOBEC3B, ALB, ONECUT2, SLC35D1, GHR, SLC16A2, PRF1, ZHX3, LINC00339, CBLIF, MYT1, POLI, HHLA2, SEC13, CORIN, E2F2, SNRPE, OR7C1, VEGFD,
FPR2, CDHR5, DCX, ITPR2, CRYGA, CACNA2D3, CACNA1B, LCT, TRDMT1, ABCD3, HOXD9, EYA4, DCN, PROP1, PNLIPRP2, ZNF184, ACTA1, UAP1, LGALS14, PLXDC1, ST3GAL6, H3C7, CBFA2T3, S100A1, NLRP3,
ALG6, CD28, PDK1, MAPK14, ABCA6, ITGA7, PRKAA1, FGF7, LAMTOR5, DDX47, FCGR2B, PDZRN3, RTN1, CHRND, FBXO42, SSR1, IL16, PTCH2, GRM3, KLHL1, GJC1, ITGB3BP, TPMT, TRA, ZKSCAN4,
MYOT, EPX, NDST3, ATP10B, PIP, CNTF, RAB11FIP3, S1PR2, ATP2B1, NTN3, PGK2, GPR31, KHDRBS3, WDR47, DDT, STX11, CLDN8, PLEKHO1, SIT1, PAAF1, IGL, MRPL34, TMEM131, POLR3K, CMAS,
AKAP5, PDX1, CAMTA1, KCNK12, NPFFR1, CPOX, SCN9A, NPTX1, MAGEA12, RPP40, FMO3, NGLY1, SLC5A7, SDHB, PLEKHH3, DR1, DRG1, DNM1L, MYOZ2, CLCN1, CDH7, PTGIR, RNF24, C3AR1, MYBPC1,
CRISP1, AZGP1, LUC7L, PPT1, SNCB, LRAT, OCM, GRM7, HLA-DOB, RPAIN, FAM8A1, TXNL1, LGR5, ECM2, CYBRD1, RFXAP, TRIM25, TIMM17A, SERPING1, ITPR1, SMARCA2, EDNRB, TAF13, GCM2, DSC1,
GTF3A, UBA6, SPRR3, LGALS13, TLR4, GAS1, ZSWIM1, FASTKD5, TSLIG3A, RIC3, MIA2, CCDC106, CDKL2, PAK5, KPNA5
